Organism: Homo sapiens
Source: miEAA, miRPathDB KEGG mature

microRNAs (66):
- hsa-miR-101-3p
- hsa-miR-125b-5p
- hsa-miR-135a-5p
- hsa-miR-144-5p
- hsa-miR-145-5p
- hsa-miR-146a-5p
- hsa-miR-148a-3p
- hsa-miR-151a-5p
- hsa-miR-152-3p
- hsa-miR-154-5p
- hsa-miR-155-5p
- hsa-miR-15a-5p
- hsa-miR-15b-5p
- hsa-miR-184
- hsa-miR-185-5p
- hsa-miR-194-5p
- hsa-miR-195-5p
- hsa-miR-199a-5p
- hsa-miR-19a-3p
- hsa-miR-200a-5p
- hsa-miR-200b-3p
- hsa-miR-200b-5p
- hsa-miR-200c-3p
- hsa-miR-203a-3p
- hsa-miR-203a-5p
- hsa-miR-22-3p
- hsa-miR-26a-5p
- hsa-miR-27a-3p
- hsa-miR-29a-3p
- hsa-miR-29b-3p
- hsa-miR-29c-3p
- hsa-miR-30a-3p
- hsa-miR-30c-5p
- hsa-miR-325
- hsa-miR-33a-3p
- hsa-miR-34a-3p
- hsa-miR-34a-5p
- hsa-miR-34b-5p
- hsa-miR-34c-3p
- hsa-miR-3648
- hsa-miR-365a-3p
- hsa-miR-371a-3p
- hsa-miR-374b-5p
- hsa-miR-424-5p
- hsa-miR-429
- hsa-miR-449a
- hsa-miR-4783-5p
- hsa-miR-487b-3p
- hsa-miR-493-3p
- hsa-miR-497-5p
- hsa-miR-548au-3p
- hsa-miR-554
- hsa-miR-5572
- hsa-miR-5587-3p
- hsa-miR-5692b
- hsa-miR-5692c
- hsa-miR-574-3p
- hsa-miR-574-5p
- hsa-miR-628-3p
- hsa-miR-6818-5p
- hsa-miR-6867-5p
- hsa-miR-744-5p
- hsa-miR-7706
- hsa-miR-891b
- hsa-miR-892b
- hsa-miR-935

microRNA set: Wnt signaling pathway
